# HIF3A (hypoxia inducible factor 3 subunit alpha) (part 2 of 3)

Organism: Homo sapiens
Source: TFLink, small- and large-scale evidence

Targets, continued:
GNG5, GNL1, GNL3, GNMT, GNPAT, GNPDA1, GNPNAT1, GNPTG, GOLGA2, GOLGA3, GOLGA4, GOLGA5, GOLGA6L2, GOLGA6L7, GOLGA7, GOLGA7B, GOLGA8A, GOLGA8B, GOLGB1, GOLPH3, GOLT1A, GOLT1B, GON4L, GORASP1, GORASP2,
GOSR1, GOT2, GPALPP1, GPAM, GPANK1, GPATCH11, GPATCH2, GPATCH2L, GPATCH3, GPATCH4, GPATCH8, GPBAR1, GPBP1, GPBP1L1, GPC1, GPC3, GPC5, GPC6, GPCPD1, GPD1, GPD1L, GPD2, GPHRA, GPHRB, GPI,
GPM6B, GPN1, GPR101, GPR107, GPR137, GPR137B, GPR137C, GPR143, GPR146, GPR153, GPR155, GPR156, GPR157, GPR162, GPR180, GPR19, GPR21, GPR37, GPR37L1, GPR39, GPR6, GPR78, GPRC5A, GPRC5B, GPRC5C,
GPS1, GPS2, GPSM2, GPSM3, GPT, GPX3, GPX4, GPX8, GRAMD1A, GRAMD1B, GRAMD1C, GRAMD2A, GRAMD2B, GRAMD4, GRB10, GRB2, GREB1, GRHL1, GRHL3, GRID2, GRIFIN, GRIK3, GRIK4, GRIN1, GRIN2A,
GRIN3B, GRK2, GRK4, GRK5, GRM2, GRM4, GRPEL1, GRPEL2, GRSF1, GSAP, GSDMA, GSDMD, GSE1, GSK3B, GSPT1, GSS, GSTA4, GSTA5, GSTK1, GSTM2, GSTM3, GSTO1, GSTP1, GSTZ1, GTF2A2,
GTF2B, GTF2E1, GTF2E2, GTF2H2C, GTF2H3, GTF2H4, GTF2I, GTF3A, GTF3C3, GTF3C5, GTPBP10, GTPBP3, GTPBP4, GUCD1, GUCY1A2, GUCY2D, GUK1, GULP1, GUSB, GYG1, GYG2, GYS1, GZF1, H1-10, H1-2,
H2AC11, H2AC12, H2AC21, H2AC7, H2BC12, H2BC13, H2BC17, H2BC18, H2BC4, H2BC9, H3-3A, H3C1, H4C1, H6PD, HAAO, HABP2, HACD2, HACL1, HAGH, HAGHL, HAPLN1, HAPSTR1, HARS1, HARS2, HAS1,
HAS3, HASPIN, HAT1, HAUS1, HAUS2, HAUS3, HAUS5, HAUS6, HAUS7, HAUS8, HAVCR2, HAX1, HBP1, HBS1L, HCCS, HCFC2, HDAC10, HDAC11, HDAC5, HDAC7, HDGF, HDHD3, HDHD5, HDIP1, HDLBP,
HEATR1, HEATR3, HEATR5A, HEATR5B, HEBP1, HEBP2, HECTD2, HECTD3, HECTD4, HECW2, HEG1, HELB, HELQ, HELZ, HEMK1, HEMK2, HERC3, HERPUD1, HES1, HES4, HES6, HEXA, HEY2, HFE, HGH1,
HHATL, HHIP, HIBADH, HIBCH, HID1, HIF1A, HIF3A, HIGD1A, HIGD2B, HIKESHI, HILPDA, HINT1, HINT2, HIP1, HIP1R, HIPK3, HIRA, HIVEP1, HJV, HK2, HLA-B, HLA-DMA, HLA-DPA1, HLA-DPB1, HLCS,
HLF, HLX, HM13, HMBOX1, HMCES, HMCN1, HMCN2, HMGA1, HMGB1, HMGB3, HMGCL, HMGCLL1, HMGCR, HMGN1, HMGN2, HMGN3, HMGN5, HMGXB4, HMOX2, HNRNPA1, HNRNPA2B1, HNRNPA3, HNRNPAB, HNRNPD, HNRNPDL,
HNRNPF, HNRNPH2, HNRNPK, HNRNPL, HNRNPLL, HNRNPM, HNRNPR, HNRNPU, HOGA1, HOMER1, HOMER2, HOOK2, HOPX, HOXA10, HOXA2, HOXA9, HOXB2, HOXB3, HOXB5, HOXB9, HOXC11, HOXC13, HOXC4, HPCA, HPCAL4,
HPD, HPGD, HPN, HPS1, HPS3, HPS4, HPS5, HPS6, HPSE, HRAS, HRCT1, HRH2, HS1BP3, HS6ST1, HS6ST3, HSBP1, HSCB, HSD11B1L, HSD11B2, HSD17B10, HSD17B12, HSD17B14, HSD17B4, HSD17B6, HSD17B7,
HSD3B7, HSDL1, HSF2, HSF2BP, HSH2D, HSP90AA1, HSP90AB1, HSPA12A, HSPA14, HSPA4, HSPA4L, HSPA8, HSPA9, HSPB6, HSPB8, HSPB9, HSPBAP1, HSPBP1, HSPG2, HSPH1, HTATIP2, HTD2, HTR3D, HTR5A, HTRA2,
HTT, HUS1, HYAL3, HYI, HYLS1, HYPK, IBA57, ICA1, ICAM1, ICAM3, ICAM5, ID1, ID2, ID3, IDE, IDH1, IDH3A, IDH3B, IDH3G, IDS, IER2, IER3IP1, IER5, IFI16, IFI27L2,
IFNGR2, IFRD1, IFRD2, IFT172, IFT20, IFT22, IFT25, IFT38, IFT43, IFT46, IFT54, IFT56, IFT74, IFT80, IFTAP, IGF1R, IGF2BP2, IGF2BP3, IGFBP3, IGFBP5, IGFBPL1, IGFLR1, IGHV1-24, IGHV1-46, IGLV6-57,
IGSF3, IGSF8, IKBKB, IKZF2, IKZF3, IKZF4, IKZF5, IL10RA, IL10RB, IL12B, IL17RA, IL17RB, IL17RC, IL17RD, IL17RE, IL18, IL18R1, IL1RN, IL20, IL21R, IL5, IL5RA, IL6, IL6R, IL6ST,
ILDR1, ILDR2, ILF3, ILK, ILKAP, IMMP1L, IMMP2L, IMMT, IMPA2, IMPDH2, INAVA, INCA1, INCENP, ING1, ING2, ING3, ING4, ING5, INHA, INHBA, INIP, INKA1, INKA2, INO80, INO80B,
INO80B-WBP1, INPP4B, INPP5A, INPP5E, INPP5K, INSIG2, INSM2, INSR, INTS1, INTS11, INTS12, INTS5, INTS7, INTS8, INTS9, INVS, IP6K2, IPMK, IPO11, IPO13, IPO4, IPO7, IPO8, IPPK, IQCB1,
IQCC, IQCH, IQCN, IQGAP2, IQGAP3, IQSEC1, IRAK1, IRF2, IRF2BP1, IRF2BP2, IRF3, IRF6, IRF9, IRS1, IRS2, IRX2, IRX2-DT, IRX5, ISCA1, ISG15, ISG20, ISG20L2, ISLR2, ISM2, ISOC1,
IST1, ISYNA1, ITCH, ITFG2, ITGA1, ITGA2B, ITGA3, ITGA5, ITGA7, ITGAE, ITGAL, ITGAV, ITGB1, ITGB1BP1, ITGB2, ITGB3, ITGB3BP, ITGB4, ITGB5, ITGB8, ITIH4, ITIH5, ITK, ITPK1, ITPKB,
ITPR1, ITPR3, ITPRID1, ITPRID2, IVL, IWS1, IZUMO4, JADE3, JAG1, JAG2, JAGN1, JAKMIP1, JAML, JARID2, JCAD, JDP2, JKAMP, JMJD1C, JMJD4, JMJD6, JMY, JOSD2, JPT1, JPT2, JSRP1,
JTB, JUN, JUNB, JUND, JUP, KANK1, KANK2, KANSL1, KANSL1L, KANSL2, KANSL3, KANTR, KAT2A, KAT6B, KATNA1, KATNAL1, KATNB1, KATNBL1, KAZALD1, KBTBD2, KBTBD6, KBTBD7, KBTBD8, KCNA4, KCNAB2,
KCNB1, KCNC1, KCNC3, KCND2, KCNF1, KCNG1, KCNG3, KCNH1, KCNH3, KCNH4, KCNH6, KCNH7, KCNIP2, KCNIP3, KCNJ11, KCNJ13, KCNJ2, KCNJ5, KCNJ5-AS1, KCNK1, KCNK13, KCNK2, KCNK5, KCNK6, KCNMB2,
KCNN1, KCNN3, KCNN4, KCNQ2, KCNQ3, KCNQ4, KCNT1, KCNV1, KCP, KCTD1, KCTD10, KCTD11, KCTD12, KCTD13, KCTD14, KCTD15, KCTD16, KCTD17, KCTD18, KCTD19, KCTD5, KCTD9, KDELR1, KDELR2, KDELR3,
KDF1, KDM1A, KDM2B, KDM3A, KDM3B, KDM4B, KDM4C, KDM4D, KDM5A, KDM5C, KDM6A, KDSR, KEAP1, KGD4, KHDC4, KHDRBS1, KHDRBS3, KHK, KHSRP, KIAA0232, KIAA0319, KIAA0319L, KIAA0408, KIAA0513, KIAA0753,
KIAA0825, KIAA0930, KIAA1143, KIAA1191, KIAA1210, KIAA1217, KIAA1328, KIAA1549, KIAA1586, KIAA1671, KIAA2013, KICS2, KIDINS220, KIF11, KIF12, KIF14, KIF15, KIF16B, KIF18A, KIF1C, KIF20A, KIF20B, KIF21A, KIF21B, KIF22,
KIF23, KIF25, KIF27, KIF2C, KIF3A, KIF3B, KIF4A, KIFAP3, KIFC2, KIFC3, KIN, KIRREL3, KITLG, KIZ, KLC1, KLC2, KLC3, KLC4, KLF10, KLF13, KLF2, KLF4, KLF7, KLF8, KLHDC1,
KLHDC10, KLHDC2, KLHDC4, KLHDC8A, KLHDC8B, KLHDC9, KLHL11, KLHL17, KLHL22, KLHL25, KLHL26, KLHL32, KLHL36, KLHL7, KLHL8, KLK2, KLK4, KLK6, KLLN, KLRG1, KLRK1, KMT2C, KMT2D, KMT5A, KMT5C,
KNSTRN, KNTC1, KPNA4, KPNA5, KPNA6, KPNA7, KRABD2, KRABD4, KRAS, KREMEN1, KRI1, KRR1, KRT18, KRT5, KRT7, KRT79, KRT8, KRT80, KRT86, KRTAP10-4, KRTAP12-3, KRTAP3-1, KRTAP4-2, KRTAP5-5, KRTAP5-6,
KRTAP5-7, KRTCAP2, KRTDAP, KSR1, KTN1, KXD1, L3HYPDH, L3MBTL1, L3MBTL3, LACTB, LACTB2, LAMA3, LAMA4, LAMA5, LAMB1, LAMB2, LAMB3, LAMB4, LAMC1, LAMP1, LAMP3, LAMTOR3, LAMTOR5, LAP3, LARGE1,
LARP1, LARP1B, LARP4B, LARP7, LARS2, LASP1, LATS1, LATS2, LCK, LCLAT1, LCN12, LCN15, LCORL, LCP1, LDAF1, LDAH, LDB3, LDHA, LDHD, LDLR, LDLRAD1, LDLRAD4, LDOC1, LEMD2, LEMD3,
LETM1, LFNG, LGALS1, LGALS3BP, LGALS8, LGALSL, LGI1, LGI2, LGI3, LGI4, LGMN, LHFPL4, LHFPL5, LHFPL6, LHX1, LHX6, LIAS, LIFR, LIG1, LIG4, LILRB1, LIMA1, LIMCH1, LIMD1, LIMK1,
LIMK2, LIMS1, LIN28A, LIN54, LIN7A, LIN9, LINS1, LIPA, LIPG, LIPT1, LITAF, LIX1L, LLGL1, LLGL2, LLPH, LMAN1, LMAN1L, LMAN2, LMBR1L, LMBRD2, LMCD1, LMF2, LMLN, LMNA, LMNTD1,
LMNTD2, LMO3, LMO4, LMO7, LMOD1, LMTK1, LMTK2, LMX1B, LNX1, LOC102723971, LOC102724159, LOC102724594, LOC441493, LOC645967, LOC730098, LONP1, LONP2, LONRF1, LOX, LOXL3, LPAR1, LPAR2, LPAR6, LPCAT4, LPIN1,
LPO, LPP, LPXN, LRAT, LRATD1, LRBA, LRCH1, LRCH4, LRFN2, LRIF1, LRIG1, LRIG2, LRP10, LRP1B, LRP2, LRP2BP, LRP3, LRP5, LRP5L, LRP8, LRPAP1, LRPPRC, LRR1, LRRC1, LRRC15,
LRRC20, LRRC23, LRRC3, LRRC31, LRRC34, LRRC37A3, LRRC37B, LRRC38, LRRC40, LRRC41, LRRC42, LRRC43, LRRC46, LRRC49, LRRC56, LRRC57, LRRC59, LRRC63, LRRC75B, LRRC8C, LRRC8D, LRRC8E, LRRCC1, LRRFIP1, LRRFIP2,
LRRIQ3, LRRK1, LRRTM3, LRSAM1, LRWD1, LSG1, LSM1, LSM10, LSM11, LSM14A, LSM2, LSM4, LSM5, LSM7, LSM8, LSR, LSS, LTAP1, LTBP1, LTBP3, LTBP4, LTBR, LTK, LTN1, LTO1,
LTV1, LUC7L2, LUC7L3, LURAP1, LURAP1L, LUZP1, LY6G5C, LY6K, LYAR, LYN, LYNX1, LYPD3, LYPD4, LYPD5, LYPLA2, LYPLAL1, LYSET, LYSMD1, LYSMD3, LYSMD4, LZIC, LZTFL1, LZTS3, M6PR, MAB21L3,
MAB21L4, MACF1, MACIR, MACROD1, MACROD2, MACROH2A1, MACROH2A2, MAD1L1, MADCAM1, MAEL, MAFA, MAFF, MAFK, MAG, MAGEA12, MAGEB10, MAGED1, MAGED2, MAGEF1, MAGEL2, MAGI1, MAGIX, MAGOH, MAGOHB, MAK16,
MALL, MALSU1, MALT1, MAMDC4, MAML1, MAML2, MAML3, MAN1A1, MAN1A2, MAN1B1, MAN1C1, MAN2A1, MAN2C1, MANBAL, MANEAL, MANSC1, MAOA, MAOB, MAP1A, MAP1LC3B, MAP1S, MAP2K2, MAP2K3, MAP2K4, MAP2K5,
MAP2K6, MAP2K7, MAP3K10, MAP3K11, MAP3K13, MAP3K14, MAP3K20, MAP3K3, MAP3K4, MAP3K5, MAP3K6, MAP3K8, MAP4K1, MAP4K2, MAPK1, MAPK10, MAPK11, MAPK12, MAPK14, MAPK3, MAPK6, MAPK7, MAPK8IP1, MAPK8IP2, MAPK8IP3,
MAPKAP1, MAPKAPK3, MAPKBP1, MAPRE1, MAPRE2, MARCHF10, MARCHF4, MARCHF5, MARCHF6, MARK2, MARK3, MARK4, MARS2, MARVELD2, MARVELD3, MASP1, MASP2, MAST1, MAST2, MAST3, MAST4, MASTL, MAT2A, MATCAP1, MATCAP2,
MATR3, MAVS, MAX, MAZ, MB, MBD1, MBD2, MBD3, MBD3L1, MBD5, MBD6, MBIP, MBLAC2, MBNL1, MBNL2, MBP, MBTD1, MBTPS1, MBTPS2, MC3R, MCAM, MCAT, MCC, MCCC1, MCCC2,
MCEE, MCF2L, MCF2L2, MCFD2, MCM10, MCM2, MCM3, MCM4, MCM5, MCM6, MCM7, MCM8, MCM9, MCMBP, MCMDC2, MCOLN1, MCOLN3, MCPH1, MCRIP1, MCRIP2, MCRS1, MCTP1, MCTS1, MCUB, MDFI,
MDH1, MDH2, MDM2, MDN1, ME3, MEAF6, MEAK7, MECOM, MECR, MED1, MED10, MED12, MED12L, MED14, MED15, MED17, MED18, MED23, MED25, MED26, MED27, MED28, MED29, MED31, MED4,
MED6, MED7, MED9, MEF2B, MEF2C, MEF2D, MEGF6, MEGF8, MEIS1, MEIS2, MELK, MEMO1, MESD, MESP1, MET, METAP1, METAP1D, METAP2, METRNL, METTL13, METTL15, METTL16, METTL22, METTL23, METTL25,
METTL25B, METTL26, METTL27, METTL2B, METTL4, METTL5, METTL6, METTL8, METTL9, MEX3A, MEX3B, MEX3C, MEX3D, MFAP1, MFAP2, MFAP3, MFAP3L, MFGE8, MFN2, MFSD1, MFSD11, MFSD2A, MFSD6L, MGAT1, MGAT4A,
MGAT4B, MGAT4D, MGAT5, MGAT5B, MGMT, MGP, MGRN1, MGST1, MGST2, MGST3, MIA2, MIA3, MIB1, MIB2, MICAL2, MICAL3, MICALL1, MICB, MICOS10, MICOS10-NBL1, MICOS13, MICU1, MID1, MID2, MIDEAS,
MIDN, MIEF2, MIEN1, MIER1, MIER2, MIF, MIF4GD, MIGA2, MIMS1, MIMS2, MINDY1, MINDY2, MINK1, MINPP1, MIOS, MIPEP, MIPOL1, MIR9-1HG, MIS18BP1, MISFA, MISO1, MISP3, MITD1, MITF, MIX23,
MKI67, MKKS, MKLN1, MKNK1, MKRN1, MKRN2, MKRN3, MKS1, MLEC, MLF1, MLLT1, MLLT10, MLPH, MLXIP, MLXIPL, MMACHC, MMADHC, MMD, MMEL1, MMP11, MMP13, MMP15, MMP16, MMP17, MMP7,
MMRN2, MMUT, MN1, MNAT1, MNS1, MOAP1, MOB1A, MOB3A, MOB3C, MOCOS, MOCS2, MOK, MON2, MORC2, MORF4L1, MORF4L2, MORN2, MORN4, MORN5, MOSPD2, MPC1, MPC2, MPDZ, MPHOSPH10, MPHOSPH9,
MPI, MPIG6B, MPLKIP, MPND, MPP2, MPRIP, MPST, MPV17, MPV17L, MPZL2, MPZL3, MRAS, MRC2, MRE11, MRFAP1, MRFAP1L1, MRGBP, MRM2, MRM3, MRNIP, MRO, MROH1, MROH5, MROH6, MROH8,
MRPL1, MRPL10, MRPL12, MRPL14, MRPL15, MRPL16, MRPL17, MRPL2, MRPL20, MRPL21, MRPL22, MRPL28, MRPL3, MRPL30, MRPL32, MRPL34, MRPL35, MRPL36, MRPL37, MRPL38, MRPL39, MRPL40, MRPL41, MRPL43, MRPL45,
MRPL46, MRPL47, MRPL50, MRPL51, MRPL52, MRPL55, MRPL57, MRPL58, MRPL9, MRPS10, MRPS14, MRPS15, MRPS17, MRPS18C, MRPS2, MRPS21, MRPS22, MRPS23, MRPS26, MRPS27, MRPS30, MRPS33, MRPS34, MRPS35, MRPS5,
MRPS6, MRRF, MRS2, MSANTD3, MSH2, MSH3, MSH6, MSI2, MSL1, MSL3, MSLNL, MSMO1, MSRB1, MSRB2, MSRB3, MST1, MSTO1, MSX1, MSX2, MT1X, MT2A, MTA1, MTA2, MTA3, MTAP,
MTARC2, MTCH2, MTCL1, MTCP1, MTDH, MTERF1, MTERF3, MTF1, MTF2, MTFMT, MTFR1L, MTFR2, MTG1, MTHFD1L, MTHFD2, MTHFS, MTHFSD, MTIF2, MTIF3, MTMR10, MTMR11, MTMR12, MTMR14, MTMR2, MTMR3,
MTMR4, MTMR8, MTMR9, MTNAP1, MTO1, MTOR, MTPN, MTRF1, MTRF1L, MTRFR, MTRR, MTSS1, MTTP, MTUS1, MTUS2, MTX1, MTX3, MUC1, MUC13, MUC20, MUC3A, MUS81, MUTYH, MVP, MXRA7,
MXRA8, MYADM, MYB, MYBBP1A, MYBL1, MYBPC1, MYBPH, MYCBP2, MYCBPAP, MYEOV, MYH10, MYH14, MYH9, MYL2, MYL5, MYL6, MYL6B, MYLK, MYO10, MYO15A, MYO15B, MYO18A, MYO19, MYO1B, MYO1C,
MYO5A, MYO5B, MYO6, MYO9B, MYOF, MYOM3, MYORG, MYRF, MYRFL, MYRIP, MYSM1, MZF1, MZT1, MZT2B, N4BP2, N4BP2L2, NAA15, NAA16, NAA20, NAA30, NAA35, NAA38, NAA50, NAA80, NAAA,
NAALADL2, NAB1, NABP1, NABP2, NACA, NACC2, NADK, NADK2, NADSYN1, NAE1, NAF1, NAGK, NAGPA, NAIF1, NAMPT, NANOS1, NANOS3, NANP, NANS, NAP1L4, NAPB, NAPG, NAPRT, NARF, NARS1,
NAT10, NAT14, NAT16, NAT9, NAV2, NBAS, NBEAL1, NBL1, NBPF1, NBPF11, NBPF15, NBPF19, NBPF3, NCAM2, NCAPD2, NCAPD3, NCAPG2, NCAPH2, NCBP1, NCBP2, NCBP2AS2, NCBP2L, NCBP3, NCCRP1, NCDN,
NCEH1, NCK1, NCK2, NCKAP1, NCOA3, NCOA4, NCOA7, NCOR2, NCSTN, NDC80, NDE1, NDEL1, NDFIP2, NDN, NDRG1, NDRG2, NDRG3, NDRG4, NDST2, NDUFA1, NDUFA10, NDUFA11, NDUFA12, NDUFA3, NDUFA5,
NDUFA7, NDUFA8, NDUFA9, NDUFAF1, NDUFAF2, NDUFAF5, NDUFAF6, NDUFAF7, NDUFAF8, NDUFB10, NDUFB4, NDUFB5, NDUFB6, NDUFB8, NDUFB9, NDUFC1, NDUFC2, NDUFC2-KCTD14, NDUFS2, NDUFS7, NDUFV1, NDUFV2, NDUFV3, NEBL, NECAB3,
NECAP1, NECAP2, NECTIN1, NECTIN3, NECTIN4, NEDD1, NEGR1, NEIL2, NEIL3, NEK3, NEK4, NEK5, NEK7, NEK8, NEK9, NELFA, NELFCD, NELFE, NEMF, NENF, NEO1, NET1, NEU1, NEURL1, NEURL4,
NEUROD4, NEUROG3, NF1, NF2, NFASC, NFAT5, NFATC2, NFATC4, NFE2L1, NFE2L2, NFIA, NFIB, NFIC, NFKB1, NFKB2, NFKBIA, NFKBIB, NFKBID, NFKBIE, NFKBIL1, NFKBIZ, NFXL1, NFYB, NFYC, NGEF,
NGFR, NGLY1, NGRN, NHEJ1, NHERF2, NHLRC1, NHLRC3, NHSL1, NIBAN2, NIBAN3, NID2, NIM1K, NINJ2, NINL, NIP7, NIPA1, NIPAL1, NIPSNAP1, NIPSNAP2, NISCH, NIT1, NKAIN1, NKAIN4, NKD2, NKIRAS1,
NKIRAS2, NKX3-2, NLGN1, NLGN4X, NLK, NLN, NLRP12, NLRX1, NMBR, NME1, NME2, NME4, NME6, NME7, NME9, NMNAT1, NMNAT3, NMRAL1, NMT1, NMT2, NMU, NNT, NOA1, NOC2L, NOC3L,
NOC4L, NOCT, NOD1, NOD2, NOG, NOL10, NOL12, NOL4, NOL4L, NOL7, NOL8, NOL9, NOM1, NOMO1, NOMO2, NOMO3, NOP10, NOP14, NOP16, NOP2, NOP9, NOS1AP, NOSIP, NOTCH2, NOTCH2NLA,
NOTUM, NOVA1, NOVA2, NPAS1, NPAS2, NPC1, NPDC1, NPEPL1, NPEPPS, NPHP1, NPHP3, NPHP4, NPHS1, NPIPB2, NPLOC4, NPM1, NPM2, NPM3, NPNT, NPPB, NPPC, NPR3, NPRL2, NPRL3, NPTX1,
NPTX2, NPTXR, NPY4R, NQO2, NR1D2, NR1H2, NR1H3, NR2C1, NR2C2, NR2C2AP, NR2F2, NR2F6, NR3C1, NR3C2, NR4A1, NR6A1, NRAS, NRBF2, NRDE2, NREP, NRF1, NRG4, NRGN, NRIP1, NRN1,
NRP1, NRP2, NRXN1, NRXN2, NRXN3, NSA2, NSD3, NSDHL, NSFL1C, NSG2, NSMCE2, NSMCE3, NSMF, NSRP1, NSUN4, NSUN5, NSUN6, NSUN7, NT5C, NT5C2, NT5C3A, NT5DC1, NT5DC2, NT5DC3, NT5M,
NTAN1, NTF4, NTMT1, NTN1, NTN3, NTN4, NTRK2, NUAK2, NUB1, NUCB1, NUCB2, NUCKS1, NUDC, NUDCD1, NUDT1, NUDT10, NUDT13, NUDT17, NUDT19, NUDT2, NUDT22, NUDT3, NUDT5, NUDT6, NUFIP1,
NUMA1, NUP133, NUP160, NUP188, NUP214, NUP35, NUP37, NUP42, NUP43, NUP54, NUP58, NUP62, NUP85, NUP88, NUP93, NUS1, NUSAP1, NUTF2, NUTM1, NVL, NWD1, NXF1, NXN, NXPE1, NXPE2,
NXPH3, NXT2, OAZ1, OAZ3, OBI1, OBSL1, ODAD1, ODAM, ODF2, OFD1, OGA, OGFOD2, OGFR, OIP5, OLFM1, OLFML2A, OLIG1, OLR1, OMA1, ONECUT1, ONECUT2, OPA1, OPA3, OPLAH, OPRK1,
OPRM1, ORAI1, ORAI2, ORC1, ORC2, ORC4, ORC5, ORC6, OSBP2, OSBPL10, OSBPL1A, OSBPL3, OSBPL5, OSBPL6, OSBPL7, OSBPL9, OSCAR, OSER1, OSGEP, OSGIN1, OSGIN2, OSMR, OTOP2, OTOR, OTUB2,
OTUD1, OTUD3, OTUD4, OTUD5, OTUD6B, OTUD7B, OTX1, OVCA2, OVGP1, OVOL1, OVOL2, OXA1L, OXNAD1, OXSM, OXTR, P2RX4, P2RX5, P2RX6, P2RY6, P3H3, P4HA1, P4HA2, PABIR2, PABPC4, PACRG,
PACRGL, PACS1, PACS2, PACSIN2, PACSIN3, PADI2, PADI3, PAF1, PAFAH1B1, PAFAH2, PAG1, PAH, PAIP1, PAIP2, PAIP2B, PAK1, PAK4, PAK6, PALB2, PALLD, PALM2AKAP2, PALS2, PAM, PAN3, PAPOLG,
PAPSS1, PAQR3, PAQR4, PAQR5, PARD3B, PARD6G, PARG, PARL, PARN, PARP10, PARP12, PARP2, PARP3, PARP6, PARP8, PARPBP, PARVA, PARVB, PASK, PATJ, PATZ1, PAWR, PAX9, PAXBP1, PBK,
PBLD, PBRM1, PBX1, PBX2, PBX4, PC, PCBD1, PCBP2, PCBP3, PCBP4, PCCA, PCCB, PCDH1, PCDH15, PCDHAC1, PCDHAC2, PCDHB10, PCDHB13, PCDHB16, PCDHB3, PCDHB6, PCDHGA10, PCDHGB1, PCDHGC3, PCED1A,
PCGF2, PCID2, PCIF1, PCK1, PCLAF, PCLO, PCM1, PCMT1, PCMTD1, PCMTD2, PCNA, PCNP, PCNX1, PCNX2, PCNX3, PCOLCE, PCOLCE2, PCP4, PCSK1, PCSK1N, PCSK6, PCSK7, PCTP, PCYOX1, PCYT2,
PDAP1, PDCD1, PDCD2, PDCD4, PDCD5, PDCD7, PDCL, PDCL3, PDE11A, PDE12, PDE1B, PDE4A, PDE4C, PDE4D, PDE4DIP, PDE5A, PDE6D, PDE7A, PDE7B, PDE9A, PDGFB, PDGFC, PDHA1, PDHB, PDIA3,
PDIA4, PDIA6, PDIK1L, PDK1, PDK2, PDK3, PDK4, PDLIM2, PDLIM3, PDLIM7, PDP1, PDPR, PDRG1, PDS5A, PDS5B, PDSS1, PDXDC1, PDXK, PDXP, PDYN, PDZD11, PDZD2, PDZD4, PDZD7, PDZD8,
PDZRN3, PEBP4, PECR, PELI1, PELO, PENK, PEPD, PER2, PER3, PES1, PET100, PEX1, PEX10, PEX11B, PEX11G, PEX12, PEX13, PEX14, PEX16, PEX19, PEX26, PEX3, PEX5, PEX6, PFAS,
PFDN1, PFDN2, PFDN5, PFDN6, PFKFB2, PFKFB3, PFKFB4, PFKM, PFN1, PFN2, PGAM1, PGAM5, PGAP1, PGAP2, PGAP3, PGBD1, PGBD3, PGBD4, PGCKA1, PGF, PGGT1B, PGK1, PGM1, PGM2, PGM2L1,
PGM3, PGPEP1, PGR, PGRMC2, PHACTR1, PHACTR3, PHACTR4, PHB1, PHC1, PHC2, PHC3, PHETA1, PHF1, PHF11, PHF12, PHF13, PHF14, PHF19, PHF20L1, PHF21A, PHF3, PHF7, PHF8, PHKA1, PHKA2,
PHKG1, PHLDA1, PHLDA2, PHLDB1, PHLDB2, PHLDB3, PHLPP1, PHLPP2, PHOSPHO1, PHOSPHO2, PHPT1, PHYH, PI4K2A, PI4K2B, PI4KA, PI4KB, PIANP, PIAS1, PIAS3, PIAS4, PIBF1, PICALM, PIERCE1, PIERCE2, PIF1,
PIGA, PIGB, PIGBOS1, PIGC, PIGF, PIGG, PIGH, PIGK, PIGL, PIGS, PIGT, PIGV, PIGW, PIGZ, PIH1D1, PIK3AP1, PIK3C2A, PIK3C2G, PIK3IP1, PIK3R1, PIK3R2, PIK3R3, PIK3R5, PIM2, PIM3,
PIN4, PINK1, PINX1, PIP, PIP4K2A, PIP4K2B, PIP4K2C, PIP4P1, PIP4P2, PIP5K1C, PIP5KL1, PIR, PISD, PITHD1, PITPNA, PITPNC1, PITPNM1, PITX1, PITX3, PIWIL4, PJA2, PKD1L2, PKD2, PKHD1L1, PKIA,
PKIB, PKIG, PKM, PKMYT1, PKN1, PKN2, PKP1, PKP2, PKP3, PKP4, PLA2G15, PLA2G3, PLA2G4B, PLA2G4C, PLA2G4D, PLA2G4F, PLA2G6, PLA2G7, PLAAT3, PLAC8, PLAG1, PLAGL2, PLAUR, PLBD2, PLCB1,
PLCB2, PLCB4, PLCD3, PLCG1, PLCG2, PLCH1, PLCXD1, PLCXD2, PLCXD3, PLD6, PLEC, PLEKHA3, PLEKHA4, PLEKHA5, PLEKHA7, PLEKHB1, PLEKHB2, PLEKHF1, PLEKHF2, PLEKHG3, PLEKHG4, PLEKHG5, PLEKHG6, PLEKHH1, PLEKHH3,
PLEKHM1, PLEKHM3, PLEKHN1, PLEKHO1, PLEKHO2, PLGRKT, PLIN2, PLIN3, PLIN5, PLK1, PLK3, PLK4, PLOD1, PLOD2, PLP2, PLPP2, PLPP3, PLPP4, PLPP5, PLPP6, PLPP7, PLPPR2, PLRG1, PLS1, PLSCR3,
PLXDC1, PLXNA3, PLXNB3, PLXND1, PMEL, PMEPA1, PMF1, PMFBP1, PMM1, PMM2, PMPCB, PNCK, PNKD, PNKP, PNMT, PNN, PNO1, PNPLA2, PNPLA3, PNPLA4, PNPLA7, PNPLA8, PNPT1, PNRC1, PNRC2,
POC1B, POC1B-GALNT4, POFUT1, POFUT2, POGLUT1, POGZ, POLA1, POLA2, POLD4, POLDIP2, POLDIP3, POLE, POLE2, POLE4, POLG, POLG2, POLH, POLI, POLK, POLL, POLN, POLQ, POLR1A, POLR1B, POLR1C,
POLR1E, POLR1F, POLR1G, POLR1H, POLR2A, POLR2B, POLR2C, POLR2D, POLR2G, POLR2I, POLR2J, POLR2K, POLR2M, POLR3A, POLR3B, POLR3C, POLR3E, POLR3G, POLR3GL, POLR3H, POLRMT, POM121, POM121C, POM121L2, POMGNT2,
POMK, POMP, POMT1, POMT2, PON3, POP4, POP5, POP7, POR, POTEH, POU2AF3, POU2F1, POU2F2, POU2F3, POU3F1, POU6F2, PPA2, PPAN, PPARA, PPARGC1A, PPAT, PPCDC, PPDPFL, PPEF1, PPFIA4,
PPFIBP2, PPHLN1, PPID, PPIE, PPIG, PPIH, PPIL4, PPL, PPM1A, PPM1B, PPM1D, PPM1E, PPM1G, PPM1K, PPM1L, PPM1N, PPP1CA, PPP1CB, PPP1CC, PPP1R11, PPP1R12B, PPP1R12C, PPP1R13L, PPP1R14B, PPP1R15A,
PPP1R18, PPP1R2, PPP1R21, PPP1R3B, PPP1R3C, PPP1R3E, PPP1R3G, PPP1R42, PPP1R7, PPP1R8, PPP2CB, PPP2R1B, PPP2R2C, PPP2R3B, PPP2R5A, PPP2R5B, PPP2R5C, PPP3CA, PPP3CB, PPP3R1, PPP4C, PPP4R1, PPP4R2, PPP4R3A, PPP4R3B,
PPP4R4, PPP5C, PPP5D1P, PPP6R1, PPP6R2, PPP6R3, PPWD1, PRAF2, PRAG1, PRAME, PRC1, PRCC, PRCP, PRDM10, PRDM11, PRDM15, PRDM4, PRDM5, PRDM8, PRDX1, PRDX2, PRDX3, PRDX4, PRDX6, PREB,
PRELID1, PRELID3A, PRELP, PREP, PREPL, PRH1, PRICKLE2, PRICKLE3, PRICKLE4, PRIM1, PRIM2, PRKAA1, PRKAA2, PRKAB1, PRKAB2, PRKACA, PRKACB, PRKAG1, PRKAG2, PRKAR1B, PRKAR2A, PRKCD, PRKCE, PRKCG, PRKCH,
PRKCZ, PRKD2, PRKD3, PRKDC, PRKN, PRKRIP1, PRLR, PRMT1, PRMT3, PRMT5, PRMT7, PRNP, PROCR, PRODH2, PROM2, PROSER1, PROSER2, PROSER3, PROX1, PRP4K, PRPF18, PRPF19, PRPF3, PRPF31, PRPF38A,
PRPF38B, PRPF4, PRPF40A, PRPF40B, PRPF6, PRPH, PRPSAP1, PRPSAP2, PRR14L, PRR15, PRR16, PRR18, PRR3, PRR4, PRR5, PRR5-ARHGAP8, PRR5L, PRRC1, PRRC2B, PRRC2C, PRRG2, PRRT1B, PRRT2, PRSS16, PRSS22,
PRSS23, PRUNE1, PRUNE2, PRXL2A, PSAP, PSAPL1, PSCA, PSD, PSD2, PSD4, PSEN1, PSEN2, PSENEN, PSMA1, PSMA2, PSMA3, PSMA7, PSMB1, PSMB3, PSMB6, PSMB7, PSMB8, PSMB9, PSMC1, PSMC4,
PSMC6, PSMD1, PSMD10, PSMD11, PSMD13, PSMD3, PSMD6, PSMD9, PSME2, PSME3, PSMG2, PSORS1C1, PSPC1, PSPH, PSRC1, PSTPIP2, PTAFR, PTBP1, PTBP2, PTCD1, PTCD2, PTCD3, PTCH1, PTCHD1, PTDSS2,
PTEN, PTGDS, PTGER2, PTGER3, PTGES3L, PTGFRN, PTGR1, PTGS1, PTHLH, PTK2B, PTK6, PTK7, PTMA, PTOV1, PTP4A1, PTP4A2, PTP4A3, PTPA, PTPDC1, PTPN13, PTPN14, PTPN18, PTPN2, PTPN21, PTPN23,
PTPN6, PTPRA, PTPRD, PTPRE, PTPRF, PTPRG, PTPRH, PTPRK, PTPRN, PTPRN2, PTPRR, PTPRS, PTPRU, PTRH1, PTRH2, PTRHD1, PTTG1, PTTG1IP, PUF60, PUM2, PURB, PUS1, PUS10, PUS3, PUS7,
PVALEF, PVR, PWP1, PWWP2B, PWWP3A, PXDNL, PXK, PXMP2, PXN, PXYLP1, PYCARD, PYCR1, PYCR2, PYDC1, PYGL, PYM1, PYROXD1, PYROXD2, QDPR, QPCTL, QPRT, QRICH1, QRSL1, QSOX1, QTMAN,
QTRT2, R3HCC1, R3HCC1L, R3HDM2, RAB11A, RAB11FIP2, RAB11FIP3, RAB11FIP4, RAB11FIP5, RAB12, RAB13, RAB14, RAB17, RAB18, RAB19, RAB1B, RAB22A, RAB24, RAB25, RAB26, RAB27A, RAB27B, RAB28, RAB29, RAB2B,
RAB30, RAB31, RAB32, RAB33B, RAB34, RAB35, RAB36, RAB38, RAB3B, RAB3C, RAB3D, RAB3GAP1, RAB3GAP2, RAB3IL1, RAB40B, RAB40C, RAB4B, RAB5A, RAB5B, RAB5C, RAB5IF, RAB6A, RAB6B, RAB7A, RAB8A,
RABAC1, RABEP1, RABEPK, RABGAP1, RABGAP1L, RABGEF1, RABGGTA, RABGGTB, RABL3, RABL6, RAC1, RAC2, RAC3, RACGAP1, RAD17, RAD18, RAD21L1, RAD23A, RAD23B, RAD50, RAD51, RAD51B, RAD51C, RAD54L, RADIL,
RADX, RAE1, RAET1E, RAET1G, RAG2, RAI1, RAI14, RAI2, RALGAPA1, RALGAPA2, RALGAPB, RALGPS2, RAMAC, RAN, RANBP1, RANBP10, RANBP2, RANBP3, RANBP6, RANGAP1, RAP1A, RAP1GAP, RAP1GAP2, RAP2A, RAP2C,
RAPGEF1, RAPGEF2, RAPGEF3, RAPGEF5, RAPGEF6, RAPGEFL1, RAPH1, RARA, RARG, RARS1, RASA1, RASA2, RASA3, RASAL2, RASD2, RASEF, RASGEF1A, RASGEF1B, RASGEF1C, RASGRF1, RASGRP1, RASGRP2, RASGRP3, RASL10B, RASSF1
